ZNF385C (zinc finger protein 385C)
Homo sapiens, ChEA3 tissue library, lung

Content: genes co-expressed with the factor in samples of this tissue

Co-expressed genes (300):
RP5-1063M23.3, CFAP92, MYO15A, HLA-L, TPH2, AC008072.1, RP11-307A17.2, MCF2L2, PDE6A, RP11-308D16.2, FAM221A, ABHD12B, MYOM3, TPTE2P2, AC156455.2, KIAA2012, SFXN2, KIR3DX1, ZNF788P, ANKLE1, C2orf81, CYB5R5, RP5-1000K24.2, FAM47E, ABRAXAS1,
RP11-153M7.3, CTD-2554C21.2, RAD51D, ZNF670-ZNF695, NANOG, NIBAN3, SPP2, ZNF519, INO80C, EYS, C12orf60, MYLK3, RP1-274L7.4, RP11-10O17.1, KCNB1, ANKRD30BP2, OPRD1, SLC22A20P, MROH7, SHC4, CA5A, TOGARAM2, GYG2P1, C15orf40, LRRTM4,
POTEC, EFCAB3, RDH16, SLC22A25, RGMA, LINC00680, IGHVII-30-43, ACSM2A, IGFL4, ZNF470, ALG11, MYT1L, PCDHA4, XKR9, C4BPB, ACOT11, PLEKHD1, CECR7, ZKSCAN3, LDHAL6CP, HERC2P5, RP11-226E21.4, HERC2P8, RP11-169L17.3, SPATA33,
ANKRD20A3P, GLIPR1L2, C4orf36, RP11-726G1.1, ZNF169, ZNF665, SERPINA10, MTRFR, ACSM2B, LRTM3, RP11-74M13.4, KIF6, GADL1, AP002962.1, MGAT4C, DPY19L2P2, UTS2B, EPPIN, RPL3L, TCAF2, CRYBB2P1, CCDC122, SLC24A2, LINC02898, HAMP,
RPS6KA5, L2HGDH, CCDC30, UNC80, CCDC169, OR4A14P, RGSL1, NPAP1, HTN1, MED9, AL023806.1, TRIM73, EML6, PGM5P2, GSG1, SLC2A5, WTIP, RP11-646I6.3, GNRHR2, CACNB4, NXNL2, RP11-402K9.1, FAM153B, ANKRD20A8P, RP1-76C18.1,
ASB3, CTC-281F24.3, TEX9, FOXD4L5, ZC3H11D, HERC2P4, TMEM182, PKD1L2, RP11-381O7.3, NEGR1, CCDC148, HTN3, CES3, EPS15P1, PACRGL, ZNF713, CDH8, DNM1P46, TMEM212, SULT1C5P, NQO2, SLC35E3, TBC1D32, ZSCAN30, TECRL,
ORC4, RP11-192H23.4, CFAP69, DMAC2L, FER1L5, SPC25, PATE4, CHP2, CCDC125, CYSLTR1, DYNAP, SRD5A1, AC008565.1, CYP46A1, EPB41L4A, TBC1D29P, RP11-526A4.1, OPRM1, ZNF793, REXO1L1P, RP1L1, RP11-536C10.3, GALR1, SLCO1A2, ZNF225,
ADH4, NOS2P3, CAPS2, OR7E94P, ZNF773, RP11-47I22.4, CT476828.21, CT476828.5, UGT8, MYORG, STK33, CYB5R4, LPA, ZNF471, DUX4L19, SULT1B1, HELB, ZNF506, REDIC1, HHLA1, FRRS1L, OPHN1, AC008132.13, TMEM192, TPTEP1,
DCDC1, AC004813.1, ADAMTSL3, METTL21A, SLC27A5, HTRA4, GTF2IP13, CYP27C1, FAM228B, SYCP1, TTC34, SPINK9, RP11-484L7.2, DLGAP2, MAB21L3, SKINT1L, ERVW-1, ZNF445, TSSC2, FAM135B, SCART1, PPP5D1P, KCNK6, RP11-9J18.1, RP11-203I2.2,
OPA3, AC073333.1, ATP10B, SACK1F, TRPM3, CYP3A5, TTC7B, SGSM1, KPNA5, ZNF493, COL28A1, ABCA9, TBC1D8B, ASPA, TCF23, ZNF383, CT476828.20, A1BG, KIAA1328, GABRG3, SLC25A34, LPAL2, CYP2E1, ATCAY, INSL6,
BLOC1S6, FGF13, GVQW1, RASEF, AC009060.1, PGBD2, CDC27P1, TAF8, TMEM45A, EFCAB6, KCNA7, ZNF850, METTL6, TCTN1, KLHL33, CLN5, NME7, NOS1, FSIP2, ELOC, MTO1, XKR4, ZNF716, CCDC90B, APOL4,
ZBTB8B, AKR1B15, ZNF568, RP11-432M8.5, CFAP54, SLC13A5, FAM241A, MIPOL1, MPPED2, ZNF480, BBS5, DUX4L26, PARP15, CHRM5, ZNF829, DNM1P51, CCDC127, CLLU1, WDPCP, RP11-749H20.3, HINFP, CA5B, GTF2IP7, TSLIG3C, KATNAL2
